# protein localization to photoreceptor outer segment

Organism: Danio rerio
Source: Gene Ontology annotations
Aspect: biological process
Evidence codes: IMP mutant phenotype

A process in which a protein is transported to, or maintained in, a location within a photoreceptor outer segment.

Genes annotated directly (1):
- lca5 (lebercilin LCA5): involved in, IMP PMID:31348989

Identifier: GO:1903546
Synonyms: protein localisation in photoreceptor outer segment; protein localisation to photoreceptor outer segment; protein localization in photoreceptor outer segment
Parent terms: is a protein localization to non-motile cilium
